GO term: L-glutamate N-acetyltransferase activity, acting on acetyl-CoA as donor
Species: Canis lupus familiaris
Database: Gene Ontology annotations
Description: Catalysis of the reaction: L-glutamate + acetyl-CoA = N-acetyl-L-glutamate + CoA + H+.
Identifier: GO:0004042
Synonyms: acetyl-CoA:L-glutamate N-acetyltransferase activity
Parent terms: is a L-amino-acid N-acetyltransferase activity
Aspect: molecular function
Evidence codes: IBA biological aspect of ancestor; IEA electronic annotation

Genes annotated directly (1):
- NAGS (N-acetylglutamate synthase): enables, IEA; IBA
